microRNA set: cell junction (GO:0030054)
Species: Rattus norvegicus
Database: miEAA, GO Annotations indirect mature

microRNAs (4):
rno-miR-378a-3p, rno-miR-34a-3p, rno-miR-1-3p, rno-miR-200a-3p
